Set: 19(S)-HETE
Species: Homo sapiens
Database: Harmonizome dataset HMDB Metabolites of Enzymes
Description: A HETE having a (19S)-hydroxy group and all-cis double bonds at positions 5, 8, 11 and 14. (Chemical Entities of Biological Interest Ontology, CHEBI_34185)
Link: http://www.hmdb.ca/metabolites/HMDB11136
Set type: metabolite
Association: protein-metabolite associations by manual literature curation
Measurement: association by literature curation

Genes (24):
- CYP3A43 (cytochrome P450 family 3 subfamily A member 43)
- CYP4X1 (cytochrome P450 family 4 subfamily X member 1)
- CYP4B1 (cytochrome P450 family 4 subfamily B member 1)
- CYP1A2 (cytochrome P450 family 1 subfamily A member 2)
- CYP2C18 (cytochrome P450 family 2 subfamily C member 18)
- CYP2E1 (cytochrome P450 family 2 subfamily E member 1)
- CYP2A7 (cytochrome P450 family 2 subfamily A member 7)
- CYP2C8 (cytochrome P450 family 2 subfamily C member 8)
- CYP2C19 (cytochrome P450 family 2 subfamily C member 19)
- CYP1B1 (cytochrome P450 family 1 subfamily B member 1)
- CYP2F1 (cytochrome P450 family 2 subfamily F member 1)
- CYP2A13 (cytochrome P450 family 2 subfamily A member 13)
- CYP1A1 (cytochrome P450 family 1 subfamily A member 1)
- CYP2J2 (cytochrome P450 family 2 subfamily J member 2)
- CYP2D6 (cytochrome P450 family 2 subfamily D member 6 (gene/pseudogene))
- CYP2A6 (cytochrome P450 family 2 subfamily A member 6)
- CYP19A1 (cytochrome P450 family 19 subfamily A member 1)
- CYP4Z1 (cytochrome P450 family 4 subfamily Z member 1)
- CYP2C9 (cytochrome P450 family 2 subfamily C member 9)
- CYP3A4 (cytochrome P450 family 3 subfamily A member 4)
- CYP3A7 (cytochrome P450 family 3 subfamily A member 7)
- CYP3A5 (cytochrome P450 family 3 subfamily A member 5)
- CYP2S1 (cytochrome P450 family 2 subfamily S member 1)
- CYP2B6 (cytochrome P450 family 2 subfamily B member 6)
